Disease: pheochromocytoma/paraganglioma syndrome 4
Species: Caenorhabditis elegans
Database: Alliance of Genome Resources disease annotations
Description: A paraganglioma characterized by the development of neuroendocrine tumors, usually in adulthood that has material_basis_in heterozygous mutation in the SDHB gene, which encodes the iron sulfur subunit of succinate dehydrogenase, on chromosome 1p36.
Identifier: DOID:0061219
Synonyms: carotid body tumors and multiple extraadrenal pheochromocytomas; familial extraadrenal pheochromocytoma; MULTIPLE HEAD AND NECK PARAGANGLIOMAS; Paragangliomas 4; PARAGANGLIOMAS, HEREDITARY EXTRAADRENAL; PGL4
Parent terms: is a Hereditary Paraganglioma-Pheochromocytoma Syndromes
Evidence codes: IEA electronic annotation

Associated genes (1):
- sdhb-1 (Succinate dehydrogenase): implicated via orthology, IEA based on SDHB (Hsa)
